# granular layer corpus cerebelli

Organism: Danio rerio
Source: Alliance of Genome Resources curated wild-type expression
Aspect: zebrafish anatomy

Portion of tissue which is the innermost layer of the corpus cerebelli and consists of small granule cells and larger Golgi cells. The granule cell receive excitatory input from the mossy fibers, and send parallel fibers to the molecular layer where they synapse with Purkinje cell dendrites.

Genes expressed here (35):
- alcama (activated leukocyte cell adhesion molecule a): (Adult, RNA in situ) PMID:19371731
- atxn7 (ataxin 7): (Adult, RNA in situ) PMID:23226359
- auts2b (activator of transcription and developmental regulator AUTS2 b): (Juvenile:Days 30-44, RNA in situ) PMID:28626003
- barhl1a (BarH like homeobox 1a): (Adult, RNA in situ) PMID:19371731
- barhl1b (BarH like homeobox 1b): (Adult, RNA in situ) PMID:19371731
- creb1a (cAMP responsive element binding protein 1a): (Adult, immunohistochemistry) PMID:17531969
- fbrs (fibrosin): (Juvenile:Days 30-44, RNA in situ) PMID:28626003
- gabbr1a (gamma-aminobutyric acid type B receptor subunit 1a): (Adult, immunohistochemistry) PMID:18633686
- gabra1 (gamma-aminobutyric acid type A receptor subunit alpha1): (Adult, immunohistochemistry) PMID:18633686
- gad1b (glutamate decarboxylase 1b): (Adult, immunohistochemistry) PMID:19371731
- gad2 (glutamate decarboxylase 2): (Adult, immunohistochemistry) PMID:18633686
- gfod1 (Gfo/Idh/MocA-like oxidoreductase domain containing 1): (Adult, RNA in situ) PMID:32197942
- gfod2 (Gfo/Idh/MocA-like oxidoreductase domain containing 2): (Adult, RNA in situ) PMID:32197942
- mbpa (myelin basic protein a): (Adult, RNA in situ) PMID:19371731
- mir34a (microRNA 34a): (Adult, RNA in situ) PMID:17711588
- ncam1a (neural cell adhesion molecule 1a): (Adult, RNA in situ) PMID:18095350
- nlgn1 (neuroligin 1): (Adult, RNA in situ) PMID:20063411
- nlgn2a (neuroligin 2a): (Adult, RNA in situ) PMID:20063411
- nlgn2b (neuroligin 2b): (Adult, RNA in situ) PMID:20063411
- nlgn3a (neuroligin 3a): (Adult, RNA in situ) PMID:20063411
- nlgn3b (neuroligin 3b): (Adult, RNA in situ) PMID:20063411
- nlgn4xa (neuroligin 4 X-linked a): (Adult, RNA in situ) PMID:20063411
- olig2 (oligodendrocyte lineage transcription factor 2): (Adult, RNA in situ) PMID:19371731
- pcdh17 (protocadherin 17): (Adult, RNA in situ) PMID:25612302
- pcdh19 (protocadherin 19): (Adult, RNA in situ) PMID:25612302
- prr12a (proline rich 12a): (Adult, RNA in situ) PMID:38674426
- prr12b (proline rich 12b): (Adult, RNA in situ) PMID:38674426
- pvalb7 (parvalbumin 7): (Larval:Days 14-20, immunohistochemistry) PMID:31323192; (Juvenile:Days 30-44, immunohistochemistry) PMID:31323192
- slc17a6b (solute carrier family 17 member 6b): (Adult, RNA in situ) PMID:19371731
- slc17a7a (solute carrier family 17 member 7a): (Adult, RNA in situ) PMID:19371731; (Larval:Protruding-mouth, RNA in situ) PMID:19371731; 3 more
- slc2a3b (solute carrier family 2 member 3b): (Adult, RNA in situ) PMID:31507372
- st8sia2 (ST8 alpha-N-acetyl-neuraminide alpha-2,8-sialyltransferase 2): (Adult, RNA in situ) PMID:18095350
- st8sia4 (ST8 alpha-N-acetyl-neuraminide alpha-2,8-sialyltransferase 4): (Adult, RNA in situ) PMID:18095350
- stub1 (STIP1 homology and U-Box containing protein 1): (Adult, RNA in situ) PMID:34630034
- zic1 (zic family member 1 (odd-paired homolog, Drosophila)): (Larval:Day 4, RNA in situ) PMID:20181601; (Larval:Day 5, RNA in situ) PMID:20181601

Further genes annotated to more specific terms (7):
- relnl (reelin, like)
- dyrk1ab (dual-specificity tyrosine-(Y)-phosphorylation regulated kinase 1A, b)
- sncb (synuclein, beta)
- dyrk1aa (dual-specificity tyrosine-(Y)-phosphorylation regulated kinase 1A, a)
- srrm4 (serine/arginine repetitive matrix 4)
- neurod1 (neuronal differentiation 1)
- reln (reelin)

Identifier: ZFA:0000358
Parent terms: is a anatomical entity; is a portion of tissue; part of corpus cerebelli
Child terms with annotated genes: cerebellar granule cell (9)
